hrk
Homo sapiens, Harmonizome dataset GeneRIF Biological Term Annotations

harakiri, BCL2 interacting protein. This gene encodes a member of the BCL-2 protein family. Members of this family are involved in activating or inhibiting apoptosis. The encoded protein localizes to intracellular membranes. This protein promotes apoptosis by interacting with the apoptotic inhibitors BCL-2 and BCL-X(L) via its BH3 domain. Alternate splicing results in multiple transcript variants. [provided by RefSeq, Oct 2012] (NCBI Entrez Gene Database, 8739)

Set type: biological term
Association: gene-biological term associations from literature-supported statements describing functions of genes
Measurement: association by literature curation

Genes (4):
ATF4, HRK, KCNIP3, SUZ12
